Organism: Mus musculus
Source: miEAA, GO Annotations indirect mature

microRNAs (17):
- mmu-let-7b-5p
- mmu-miR-136-5p
- mmu-miR-17-5p
- mmu-miR-210-3p
- mmu-miR-3065-5p
- mmu-miR-31-5p
- mmu-miR-340-5p
- mmu-miR-466d-5p
- mmu-miR-466f
- mmu-miR-466h-5p
- mmu-miR-466i-5p
- mmu-miR-466j
- mmu-miR-466k
- mmu-miR-466l-5p
- mmu-miR-466m-5p
- mmu-miR-466n-5p
- mmu-miR-669m-5p

microRNA set: regulation of muscle system process (GO:0090257)
